Set: arl6
Organism: Homo sapiens
Source: Enrichr library Jensen TISSUES
Set type: genes or proteins expressed in a tissue or cell type
Resource: http://tissues.jensenlab.org/

Genes (30):
- ARF4 (ARF GTPase 4)
- ARF5 (ARF GTPase 5)
- ARID4B (AT-rich interaction domain 4B)
- ARL13B (ARF like GTPase 13B)
- ARL14 (ARF like GTPase 14)
- ARL3 (ARF like GTPase 3)
- ARL4A (ARF like GTPase 4A)
- ARL4C (ARF like GTPase 4C)
- ARL5B (ARF like GTPase 5B)
- ARL6 (ARF like GTPase 6)
- ARL6IP1 (ARL6 interacting reticulophagy regulator 1)
- BBS1 (Bardet-Biedl syndrome 1)
- BBS10 (Bardet-Biedl syndrome 10)
- BBS12 (Bardet-Biedl syndrome 12)
- BBS4 (Bardet-Biedl syndrome 4)
- BBS5 (Bardet-Biedl syndrome 5)
- BBS7 (Bardet-Biedl syndrome 7)
- CEP164 (centrosomal protein 164)
- IFT27 (intraflagellar transport 27)
- IFT74 (intraflagellar transport 74)
- LZTFL1 (leucine zipper transcription factor like 1)
- MKKS (MKKS centrosomal shuttling protein)
- MKS1 (MKS transition zone complex subunit 1)
- NPHP1 (nephrocystin 1)
- NPHP4 (nephrocystin 4)
- RAB23 (RAB23, member RAS oncogene family)
- SDCCAG8 (SHH signaling and ciliogenesis regulator SDCCAG8)
- SEC61B (SEC61 translocon subunit beta)
- TTC8 (tetratricopeptide repeat domain 8)
- WDPCP (WD repeat containing planar cell polarity effector)
